Disease: Atelis syndrome 1
Species: Homo sapiens
Database: Rat Genome Database disease ontology annotations
Description: An autosomal recessive neurodevelopmental disorder characterized by global developmental delay with learning difficulties and poor overall growth with short stature and microcephaly. Caused by homozygous or compound heterozygous mutation in the SLF2 gene on chromosome 10q24.
Identifier: DOID:9006377
Synonyms: ATELS1; Mosaic Variegated Aneuploidy Syndrome 5; MVA5; POOR GROWTH, MICROCEPHALY, DEVELOPMENTAL DELAY, AND ANEMIA; SLF2-RELATED CONDITION
Parent terms: is a mosaic variegated aneuploidy syndrome; is a anemia; is a Developmental Disabilities; is a Atelis syndrome
Evidence codes: IAGP association of genotype and phenotype

Genes annotated directly (1):
- SLF2 (SMC5/6 complex localization factor 2): IAGP from ClinVar; IAGP from OMIM; IAGP from ClinVar PMID:25741868
